# CHCHD2

Organism: Homo sapiens
Source: miEAA, miRTarBase mature

microRNAs (6):
- hsa-miR-218-5p
- hsa-miR-92a-3p
- hsa-miR-320b
- hsa-miR-221-3p
- hsa-miR-1229-3p
- hsa-miR-484
